# hippo signaling (GO:0035329)

Organism: Danio rerio
Source: FishEnrichr library GO Biological Process GeneRIF Predicted zscore
Set type: genes predicted for the term from their co-expression with genes already linked to it

Genes (77):
- ackr3b (atypical chemokine receptor 3b)
- adgra2 (adhesion G protein-coupled receptor A2)
- ajuba (ajuba LIM protein)
- akt2 (AKT serine/threonine kinase 2)
- alcamb (activated leukocyte cell adhesion molecule b)
- amotl2a (angiomotin like 2a)
- arf1 (ARF GTPase 1)
- boc (BOC cell adhesion associated, oncogene regulated)
- cad (carbamoyl-phosphate synthetase 2, aspartate transcarbamylase, and dihydroorotase)
- cav1 (caveolin 1)
- cd2ap (CD2 associated protein)
- cdh2 (cadherin 2, type 1, N-cadherin (neuronal))
- cdh5 (cadherin 5)
- cdon (cell adhesion associated, oncogene regulated)
- cemip2 (cell migration inducing hyaluronidase 2)
- col18a1a (collagen type XVIII alpha 1 chain a)
- col4a5 (collagen type IV alpha 5 chain)
- col4a6 (collagen, type IV, alpha 6)
- creb3l2 (cAMP responsive element binding protein 3 like 2)
- dld (deltaD)
- dlx3b (distal-less homeobox 3b)
- dtnba (dystrobrevin, beta a)
- dusp6 (dual specificity phosphatase 6)
- ednraa (endothelin receptor type Aa)
- ephb4a (eph receptor B4a)
- ephb4b (eph receptor B4b)
- erbb2 (erb-b2 receptor tyrosine kinase 2)
- fbn3 (fibrillin 3)
- fermt2 (FERM domain containing kindlin 2)
- fgf3 (fibroblast growth factor 3)
- fgfr1a (fibroblast growth factor receptor 1a)
- fgfr2 (fibroblast growth factor receptor 2)
- foxc1a (forkhead box C1a)
- foxc1b (forkhead box C1b)
- frem1b (Fras1 related extracellular matrix 1b)
- fzd2 (frizzled class receptor 2)
- fzd7a (frizzled class receptor 7a)
- gas6 (growth arrest specific 6)
- gli2a (GLI family zinc finger 2a)
- gli2b (GLI family zinc finger 2b)
- gpc4 (glypican 4)
- hey1 (hes related family bHLH transcription factor with YRPW motif 1)
- hmcn2 (hemicentin 2)
- hspg2 (heparan sulfate proteoglycan 2)
- id1 (inhibitor of DNA binding 1, HLH protein)
- igf2bp1 (insulin like growth factor 2 mRNA binding protein 1)
- inppl1a (inositol polyphosphate phosphatase like 1a)
- ism1 (isthmin 1)
- itga8 (integrin subunit alpha 8)
- jam3b (junctional adhesion molecule 3b)
- klf6a (KLF transcription factor 6a)
- krt8 (keratin 8)
- lamb1a (laminin subunit beta 1a)
- mmp15b (matrix metallopeptidase 15b)
- myh10 (myosin, heavy chain 10, non-muscle)
- net1 (neuroepithelial cell transforming 1)
- notch3 (notch receptor 3)
- pard6gb (par-6 family cell polarity regulator gamma b)
- pcdh18b (protocadherin 18b)
- plod1a (procollagen-lysine, 2-oxoglutarate 5-dioxygenase 1a)
- plxnb2a.1 (plexin b2a, tandem duplicate 1)
- prpf8 (pre-mRNA processing factor 8)
- rock2a (rho-associated, coiled-coil containing protein kinase 2a)
- sec31a (SEC31 homolog A, COPII coat complex component)
- serpinh1b (serpin peptidase inhibitor, clade H (heat shock protein 47), member 1b)
- smad1 (SMAD family member 1)
- smo (smoothened, frizzled class receptor)
- sox9a (SRY-box transcription factor 9a)
- sulf1 (sulfatase 1)
- tgfb3 (transforming growth factor, beta 3)
- tp53bp2a (tumor protein p53 binding protein, 2a)
- vangl2 (VANGL planar cell polarity protein 2)
- vclb (vinculin b)
- wls (Wnt ligand secretion mediator)
- wnt5b (wingless-type MMTV integration site family, member 5b)
- yap1 (Yes1 associated transcriptional regulator)
- ybx1 (Y box binding protein 1)
